# ZNF691 human tf ARCHS4 coexpression

Organism: Homo sapiens
Source: Enrichr library ARCHS4 TFs Coexp
Set type: genes whose expression correlates most with the named gene across public RNA-seq samples
Resource: http://amp.pharm.mssm.edu/archs4

Genes (299):
SLC25A5 RP11-240B13.2 PSMA2 AIMP2 RP11-546B8.1 LSM2 MELK ENY2 LSM4 CLP1 THYN1 APTX NUP37 SURF2 HROB MTCH2 NOB1 XRCC5 AC022182.2 MRPL10 MRPL14 SH3TC2 MRPL36 PTRH2 SF3A3
RP11-307P22.1 CNBP ATP5MJ SNRPA1 ZNF576 UBE2C TPI1 RAN HIBCH AL353662.1 ABRACL DNAJC8 ANKRD18CP CHEK2 PPIE MRPL3 DMAC1 APEX1 EIF3L DGUOK CTB-51E13.1 NME1 CHCHD3 NDUFB6 TMEM258
COX6B1 PAICS EIF4EBP1 POLR1H PHETA2 MRPS27 HNRNPA3P8 COA4 MRPS18A B3GNT7 DOLK ATP6V1G1 POLR2H SSBP1 MRPL27 CRADD RTCB LSM5 LINC02693 PSMA3 TERF1 C4orf46 CD63 PPAT UNG
PSMB5 CISD1 PDCL3 PSMB7 SLC7A3 TIMM23 HIKESHI SNRPE MIF TMX1 AC103563.4 LDHB MGST1 SNRNP40 SOD1 STOML2 ZFP42 BCRP7 DEPDC1B CIAPIN1 HLX PRDX1 SRSF7 NIP7 PRIM1
NHP2 HSPE1 TMEM69 EEF1GP7 RPL36 TCP1 SNRPC STAMBP CENPU POLR2L MRPS18C CCT3 GINS2 TMEM177 HLA-DPB2 MAGI2 STYXL1 MRPS15 POLR3G GEMIN7 ABT1 CKS1B TIMCC TGIF2 ACAT2
NANOGP4 TIMM8A WDR12 FDPS BANF1 PSMD4 TMEM11 RABAC1 PSMG2 PIMREG GGCT PCLAF NOP10 DPF2 SINHCAF SERF2 ILF2 NR6A1 MRPS17 CTD-2331H12.8 PALB2 JAGN1 SNRPN RPL39L CDC123
SPNS3 WDR75 MRPL28 POLR2G SNRNP25 SNU13 DPY30 TIMM8B ZNF420 PPIL1 CNPY3 RP5-935K16.2 TCEAL8 CDCA7L TOMM5 HMGN3 LSM6 MRPL11 SNRPD2 LSM7 MAD2L1 NDUFB2 ZNF239 ATP5MC1 CACYBP
SSB SALL4 ZNF732 TZMP1 ELOF1 EXOSC7 RPLP0 KGD4 ATP5PDP1 UQCR10 OIP5 MSH2 NUTF2 ACP1 WDR70 PSAT1 TIMM13 NOP16 SNRPG RTRAF TSFM TAF9 SNAPIN SUMO1 MFAP2
ELP5 OTUB1 MRPS7 USP44 NUDCD1 EMC4 H2AZ1 NAE1 IPO9 ATP5IF1 ACTRT3 DPPA2 DRG1 TBL2 CCT4 EEF1E1 HAUS1 SNRPD1 TRAPPC2L RFC3 RPL7P59 GMNN RFC2 PHB1 EXOSC8
EIF3I VSIG10 MRPL13 IMPDH2 SDHD COQ5 HNRNPC EXOSC3 VAMP5 SLC25A35 ATP5PO HNRNPF RP11-277E18.2 CRIPTO NANOG METAP1 PSMD11 POP7 SPCS2 COPS6 BUB3 TSN HELLS PFDN2 GPATCH4
PGDP1 PSMA4 MTFR1L AP1G2 DCAF13 GTF2F2 ATP6V1F VPS25 SKA3 SRP9 RP11-491H9.3 SAAL1 BCCIP MCM6 CIAO2A ZUP1 HSD17B10 CTD-2583A14.1 ATIC LAMTOR2 CCT8 KAT14 CKS2 CCNB1 TRMT112
NMNAT3 OGFOD1 MGME1 L1TD1 SKIC8 ATP5PB PRDX3 C19orf53 LAMTOR1 SF3B5 AASS AC133644.3 NUDT15 TIMM10 PSMB6 MRPS6 TTK MRPL16 DNTTIP2 CSE1L PSMB1 ALG3 MRPL21 XRCC6
